mRNA levels reduced WBPhenotype:0000137
Caenorhabditis elegans, WormEnrichr library RNAi Phenotypes WormBase 2018

Set type: genes associated with a phenotype

Genes (83):
lid-1, eif-1, npr-35, nhr-64, sams-5, bli-3, rab-10, klo-2, set-16, aha-1, chk-1, lin-59, ell-1, smk-1, dve-1, Y60C6A.2, eef-1A.2, mdt-15, C45E1.5, fat-2, eat-6, eif-2Bdelta, mdl-1, let-363, sel-8,
hlh-30, pcyt-1, xbp-1, ZK355.8, spg-7, ire-1, nhr-49, eef-1G, ubl-5, frh-1, hsp-6, hsp-3, daf-15, cye-1, elt-2, fat-6, atgl-1, nhr-10, mes-4, zip-2, skn-1, rme-2, sams-1, mafr-1, duox-2,
tbp-1, kri-1, ada-2, utx-1, klo-1, elo-2, pptr-1, atfs-1, daf-16, dlc-1, cep-1, daf-18, eef-1A.1, tlf-1, fat-7, clec-178, hsf-1, mdt-22, eef-2, pigb-1, hif-1, sbp-1, mdt-6, hsp-4, pha-4,
ifg-1, cbp-1, cdk-9, eif-1.A, eef-1B.1, hsp-60, brf-1, Y57E12AL.6
